tryptophan transport
Canis lupus familiaris, Gene Ontology annotations

The directed movement of tryptophan, 2-amino-3-(1H-indol-3-yl)propanoic acid, into, out of or within a cell, or between cells, by means of some agent such as a transporter or pore.

Identifier: GO:0015827
Parent terms: is a amino acid transport; is a aromatic amino acid transport
Child terms with annotated genes: L-tryptophan transmembrane transport (1)
Aspect: biological process
Evidence codes: IEA electronic annotation

Genes annotated directly: involved in, IEA (7):
SLC3A2, SLC16A10, SLC7A8, ACE2, SLC7A5, SLCO3A1, SLC36A4
